# ZXDB (zinc finger X-linked duplicated B)

Organism: Homo sapiens
Source: ChEA3 tissue library, hematopoietic
Content: genes co-expressed with the factor in samples of this tissue

Co-expressed genes (300):
RP11-178L8.1, MED28P8, AC009961.2, RP1-121G13.3, RP11-624D20.1, MPP2, RP11-8H2.1, AC018867.1, C1QTNF3, HSPE1P3, TPT1, ALMS1P1, RP11-822E23.6, LRTM3, NUDT19P4, KLHL11, PTTG2, RP3-334F4.2, CTD-2010I16.1, CMYA5, KBTBD11, FBRS, TIMM9P1, PTP4A1, SNRPCP11,
HSPA12B, SF1, OR52B5P, PRB1, UBE2E1, RP11-114H24.4, SERTAD2, CYP2D6, MCL1, SRSF5, SRRM2, H1-10, LENG8, PNPLA2, MEF2D, MAPK8IP3, CYP39A1, SEC63P1, MTOR, RPS24, NUFIP2, BRD2, RPL22, TSNAXIP1, RP11-643G16.3,
PPTC7, CHPF2, KDM2A, CSRNP1, RP11-203L2.3, RP4-791C19.1, AC009965.1, KHNYN, KLF13, PHF23, RPL26, ITPRID2, RUNX1, CIC, ANAPC2, CCNL1, RP11-136C24.1, TRA2B, PKD1P1, RP11-488L18.4, OR51B3P, GNA15, ATXN1L, AC093162.5, TP53BP2,
PLEKHM2, TGOLN2, SYNGAP1, OSGIN2, PHF2, ELF4, CICP14, FOSL2, HNRNPUL1, MAOA, FAM25G, DDX17, DDX39B, TRAPPC10, RP11-1212A22.1, PER1, CCDC188, HNRNPL, MIDN, MYO15B, SCAF4, KDM5C, EIF4H, ARL8A, UBQLN1,
RP11-958N24.1, ARFGEF2, RP11-252P18.1, UHMK1, RPL6, PBX2, PPP3R1, CCDC102A, PAIP1P1, PPAN-P2RY11, DDX3X, MTX1LP, NOP53, SMIM17, WASH5P, PPP1R15A, ALDH3A2, PCGF3, CCNP, SUN2, ZNF219, KLF6, RPS4X, GRIK5, UBALD1,
KLHL15, TMPPE, BRD1, SFPQ, TMEM259, CHMP4B, IFFO2, ATXN2L, SZRD1, CDC42P2, LTB4R2, SNRPGP4, ATP2A2, ARHGAP33, CBX4, SNRNP70, MAP7D1, DCAF15, ACIN1, RWDD4, ACTR1B, JUND, CLASRP, PTGER4, PIM3,
CSDE1, HNRNPA1, ATXN7L3, MAMDC4, OS9, MTCO2P27, KMT2D, DYNLL2, RIN3, ZNF510, RPL23AP42, PLCZ1, MT-ND4L, GRK2, PURB, FMNL1, OR2C3, TMEM123, QTRT1P1, ZNF723, POM121, INPPL1, RASGRP2, FURIN, RARRES1,
RP4-816N1.8, ASPDH, RBM27, RP11-381E24.1, ESYT2, VIM, TMTC2, TEPSIN, TLE5, ZNF512B, GGA3, LSM14A, RP11-927P21.8, ARHGAP4, CDK16, SSH3, LRCH4, PLXND1, MTA1, MAFK, IGLVIVOR22-2, CDKN1B, MEGF6, RELA, JUN,
MAPKAPK2, RPS8, FAM199X, P2RY4, RP11-212D19.4, FAM168B, TET3, CCDC85C, PACS1, H3-3A, AL034550.1, RP13-483F6.2, WDR45B, MLLT6, HNRNPUL2, DLST, EWSR1, HNRNPK, DYRK1A, SP1, ZDHHC20, RP3-431A14.4, ZNF316, AC129492.1, FUT4,
TBC1D9B, RP11-126D17.1, MBD6, RAB35, RPL17, BUB1, RP13-93L13.1, CDK12, ARHGEF1, AC000078.5, RPL11, REXO1, ZC3H12A, SNRPGP18, SPNS2, LRCH2, ERF, ZNF598, DIDO1, LSM14B, HDAC10, LIMD2, KRT8P46, PRR12, IER2,
MT-ND3, MEX3C, AKT1, BCL3, OR9A3P, CYTH1, SAFB, AHNAK, ZNF777, CLCN7, PIK3R1, POLR2A, PNN, DLG4, RASGEF1C, ANP32A, RPL7AP10, RGP1, SNX12, RALGDS, ETS2, LDB1, RPS2P5, RASAL3, HHEX,
EIF4G2, RAB5C, KCNAB2, PBXIP1, NCOR2, RPL10A, CHD3, TOMM20, SRCAP, JUNB, TRAF4, MBTD1, DAP3P1, PARP10, HNRNPD, MTPN, MARK2, TUBGCP6, EMD, MXD4, NACA, ARHGEF2, VSIG8, RNF44, ZXDC
